# Dysfibrinogenemia

Organism: Homo sapiens
Source: Enrichr library Rare Diseases AutoRIF Gene Lists
Set type: genes associated with a disease
Resource: https://amp.pharm.mssm.edu/geneshot/

Genes (45):
- AFM (afamin)
- AGA (aspartylglucosaminidase)
- AMT (aminomethyltransferase)
- ANG (angiogenin)
- APC (APC regulator of Wnt signaling pathway)
- ATM (ATM serine/threonine kinase)
- BAD (BCL2 associated agonist of cell death)
- BCR (BCR activator of RhoGEF and GTPase)
- BID (BH3 interacting domain death agonist)
- CA2 (carbonic anhydrase 2)
- CASP3 (caspase 3)
- CAST (calpastatin)
- CFD (complement factor D)
- COIL (coilin)
- F7 (coagulation factor VII)
- F9 (coagulation factor IX)
- FDPS (farnesyl diphosphate synthase)
- FGA (fibrinogen alpha chain)
- FGB (fibrinogen beta chain)
- FGG (fibrinogen gamma chain)
- FH (fumarate hydratase)
- GAA (alpha glucosidase)
- GCA (grancalcin)
- HRG (histidine rich glycoprotein)
- INSC (INSC spindle orientation adaptor protein)
- KIT (KIT proto-oncogene, receptor tyrosine kinase)
- KY (kyphoscoliosis peptidase)
- MAG (myelin associated glycoprotein)
- MAL (mal, T cell differentiation protein (MAL blood group))
- MTHFR (methylenetetrahydrofolate reductase)
- PF4 (platelet factor 4)
- PLG (plasminogen)
- PNP (purine nucleoside phosphorylase)
- POLE (DNA polymerase epsilon, catalytic subunit)
- POLI (DNA polymerase iota)
- POMC (proopiomelanocortin)
- TAT (tyrosine aminotransferase)
- TF (transferrin)
- TFPI (tissue factor pathway inhibitor)
- TG (thyroglobulin)
- TNF (tumor necrosis factor)
- TTPA (alpha tocopherol transfer protein)
- TYR (tyrosinase)
- VIT (vitrin)
- VWF (von Willebrand factor)
